Organism: Homo sapiens
Source: Orphanet rare diseases and associated genes

Associated genes (1):
- SLC7A7 (solute carrier family 7 member 7): disease-causing germline mutation(s), PMID:20301535

Disease: Lysinuric protein intolerance
A rare disorder of amino acid absorption and transport characterized by a secondary urea cycle disorder with failure to thrive, hepatosplenomegaly, and a wide range of clinical manifestations including hematological (macrophagic activation syndrome or hemophagocytic lymphohistiocytosis, HLH), immune, digestive, renal, pulmonary and/or bones involvement.
Identifier: ORPHA:470
Parent terms: is a Disorder of amino acid absorption and transport; is a Primary hemophagocytic lymphohistiocytosis without hypopigmentation
